Phenotype: sensitive to Congo Red
Species: Schizosaccharomyces pombe
Database: PomBase single-locus phenotype annotations
Description: A phenotype observed in the vegetative growth phase of the life cycle in which cells show increased sensitivity to the dye Congo Red. Cells stop growing (and may die) at a concentration of Congo Red that allows wild type cells to grow.
Identifier: FYPO:0005984
Synonyms: hypersensitive to Congo Red; sensitive to Congo Red during vegetative growth
Parent terms: is a increased sensitivity to chemical during vegetative growth

Genes whose perturbation gives this phenotype (1):
- rsv1 (DNA-binding transcription repressor Rsv1): rsv1delta (deletion, cell growth assay) PMID:28342076
